# Neuron, Hypothalamic brain slice

Organism: Mus musculus
Source: CellMarker 2.0
Tissue: Hypothalamic brain slice
Condition: normal

Marker genes (14):
- Cartpt (CART prepropeptide): experiment (PMID 30858605)
- Chodl (chondrolectin): experiment (PMID 30858605)
- Elavl2 (ELAV like RNA binding protein 2): experiment (PMID 30858605)
- Igf1 (insulin-like growth factor 1): experiment (PMID 30858605)
- Nptx1 (neuronal pentraxin 1): experiment (PMID 30858605)
- Ntm (neurotrimin): experiment (PMID 30858605)
- Otx1 (orthodenticle homeobox 1): experiment (PMID 30858605)
- Parpbp (PARP1 binding protein): experiment (PMID 30858605)
- Pcdh8 (protocadherin 8): experiment (PMID 30858605)
- Snap25 (synaptosomal-associated protein 25): experiment (PMID 30858605)
- Syp (synaptophysin): experiment (PMID 30858605)
- Tacr3 (tachykinin receptor 3): experiment (PMID 30858605)
- Tubb3 (tubulin, beta 3 class III): experiment (PMID 30858605)
- Zic1 (zinc finger protein of the cerebellum 1): experiment (PMID 30858605)

Cell Ontology: CL:0000540
Papers: Single-cell transcriptomic analysis of the lateral hypothalamic area reveals molecularly distinct populations of inhibitory and excitatory neurons. Nature neuroscience 2019 (PMID 30858605)
